GO Biological Process GeneRIF
Organism: Caenorhabditis elegans
Source: WormEnrichr
Each entry lists genes linked to the term through PubMed papers that mention both.

daf-16, swsn-4, let-418, swsn-2.2, ham-3 (ATP-dependent chromatin remodeling (GO:0043044))
lgg-2, eftu-2, lgg-1, mtl-1, mtl-2 (C-terminal protein amino acid modification (GO:0018410))
fcd-2, capg-1, spr-5, wapl-1, lem-3, max-1, scc-3, fncm-1 (DNA catabolic process (GO:0006308))
fcd-2, capg-1, spr-5, wapl-1, lem-3, max-1, scc-3, fncm-1 (DNA metabolic process (GO:0006259))
ced-13, egl-1, daf-16, cep-1, natc-1 (N-terminal peptidyl-methionine acetylation (GO:0017196))
emb-4, rde-12, mut-16, hrde-1, ego-1 (RNA-dependent DNA biosynthetic process (GO:0006278))
sams-1, kat-1, nhr-64, gna-1, sir-2.1, pmt-1, fat-1 (acetyl-CoA metabolic process (GO:0006084))
unc-33, unc-53, ced-10, egg-3, cas-1, lrr-1, fln-1, abi-1 (actin cytoskeleton reorganization (GO:0031532))
unc-78, pfn-1, eps-8, unc-34, cyk-1, gsnl-1, tmd-2, unc-94 (actin filament capping (GO:0051693))
smn-1, hmp-1, gsnl-1, sem-5, vpr-1, abl-1, wve-1, unc-94 (actin nucleation (GO:0045010))
nlp-12, acs-4, daf-16, dhs-3, tcer-1 (acylglycerol catabolic process (GO:0046464))
rab-10, cul-3, nmr-1, glr-5, glr-1, glr-2, kel-8, lin-10 (alpha-amino acid catabolic process (GO:1901606))
rab-10, cul-3, nmr-1, glr-5, glr-1, glr-2, kel-8, lin-10 (alpha-amino acid metabolic process (GO:1901605))
egl-1, ced-3, dcr-1, ced-4, crn-4, crn-5, ced-9 (apoptotic DNA fragmentation (GO:0006309))
grh-1, ptp-3, spas-1, aat-9, fah-1 (aromatic amino acid family catabolic process (GO:0009074))
pek-1, png-1, mut-16, nhr-67, abu-11, fax-1 (asparagine metabolic process (GO:0006528))
hda-1, spon-1, unc-6, zag-1, rig-6, cdh-4 (axonal fasciculation (GO:0007413))
ost-1, agr-1, rab-3, unc-52, aex-3 (basement membrane organization (GO:0071711))
calu-1, cpi-2, cpi-1, lin-12, tat-2, mce-1, prdx-2, cblc-1 (branched-chain amino acid catabolic process (GO:0009083))
mafr-1, dyn-1, aqp-4, daf-12, aqp-2 (carbohydrate transport (GO:0008643))
pfn-1, cyk-1, pmr-1, arx-1, mau-2 (cell migration involved in gastrulation (GO:0042074))
ceh-19, hif-1, unc-6, nfm-1, hlh-17, fozi-1 (cell morphogenesis involved in neuron differentiation (GO:0048667))
pgp-3, dcar-1, nmr-1, prmt-5, lis-1, glr-1, dop-3, glr-2 (cellular response to acid chemical (GO:0071229))
crt-1, hmg-1.2, glit-1, lite-1, ocr-2, hsp-16.1, gur-3 (cellular response to calcium ion (GO:0071277))
gtl-1, smf-2, smf-1, ttm-1, cdf-2, gem-4 (cellular transition metal ion homeostasis (GO:0046916))
mir-79, chst-1, pps-1, rib-2, nex-1, cpg-2, cpg-1 (chondroitin sulfate biosynthetic process (GO:0030206))
mir-79, chst-1, pps-1, rib-2, nex-1, cpg-2, cpg-1 (chondroitin sulfate metabolic process (GO:0030204))
tlk-1, cdc-48.1, air-1, air-2, cyb-3, knl-2, elc-1, elb-1 (chromosome condensation (GO:0030261))
daf-16, daf-2, atfs-1, nac-3, nac-2 (citrate transport (GO:0015746))
toca-1, toca-2, rab-10, epn-1, sng-1, lrp-1 (clathrin-dependent endocytosis (GO:0072583))
cdc-37, aak-2, cnnm-1, hsp-90, cblc-1, cnnm-3 (cofactor transport (GO:0051181))
misc-1, pink-1, moma-1, immt-1, immt-2, lrk-1 (cristae formation (GO:0042407))
cccp-1, unc-108, gop-1, ric-19, tbc-8 (dense core granule maturation (GO:1990502))
gcs-1, egl-1, cep-1, ucp-4, trxr-1 (dicarboxylic acid biosynthetic process (GO:0043650))
gcs-1, egl-1, cep-1, ucp-4, trxr-1 (dicarboxylic acid metabolic process (GO:0043648))
com-1, cep-1, jmjd-1.1, mre-11, dog-1, polq-1, hsr-9 (double-strand break repair via nonhomologous end joining (GO:0006303))
gcs-1, egl-1, cep-1, ipla-1, ptl-1, gspd-1 (embryo development ending in birth or egg hatching (GO:0009792))
zyg-11, cul-2, mex-5, pos-1, neg-1 (embryonic axis specification (GO:0000578))
ccm-3, rga-4, dyn-1, rack-1, rga-3 (establishment of protein localization to membrane (GO:0090150))
hif-1, mdt-15, alh-6, coq-3, wdr-23, skn-1 (exogenous drug catabolic process (GO:0042738))
